Organism: Homo sapiens
Source: Harmonizome dataset GO Biological Process Annotations 2025
Set type: biological process
Association: gene-biological process associations from curated gene annotations
Measurement: association by literature curation

Genes (1):
CEND1

Gene set: cerebellar granular layer maturation
A developmental process, independent of morphogenetic (shape) change, that is required for the cerebellar granular layer to attain its fully functional state. The granular layer is the innermost layer of the cerebellar cortex. This layer contains densely packed small neurons, mostly granule cells. Some Golgi cells are found at the outer border. Granule neurons send parallel fibers to the upper molecular layer, where they synapse with Purkinje cell dendrites. Mossy fibers from the pontine nuclei in the white matter synapse with granule cell axons, Golgi cell axons and unipolar brush interneuron axons at cerebellar glomeruli in the granule cell layer. (Gene Ontology, GO_0021686)
Link: http://amigo.geneontology.org/amigo/term/GO:0021686
